Phenotype: eye development
Species: Danio rerio
Database: ZFIN single-gene phenotypes, by affected structure or process
Description: The process whose specific outcome is the progression of the eye over time, from its formation to the mature structure. The eye is the organ of sight.
Identifier: GO:0001654
Parent terms: is a sensory organ development; part of visual system development
Child terms with annotated genes: camera-type eye development (264); eye morphogenesis (200); compound eye development (2)
Aspect: biological process

Genes whose perturbation gives this phenotype (30):
- ctnnd1 (catenin delta 1): (disrupted) WT + MO3-ctnnd1 ZDB-PUB-120823-4
- fabp3 (fatty acid binding protein 3, muscle and heart): (disrupted) WT + MO1-fabp3 ZDB-PUB-130710-132; (disrupted) WT + MO2-fabp3 ZDB-PUB-130710-132
- top2a (DNA topoisomerase II alpha): (disrupted) top2a<ucd3/ucd3> (AB) ZDB-PUB-111129-29
- six6b (SIX homeobox 6b): (delayed) WT + MO2-six6b + MO4-tp53 ZDB-PUB-131119-56; (delayed) WT + MO2-six6b ZDB-PUB-131119-56
- igf1rb (insulin like growth factor 1b receptor): (disrupted) WT + MO1-igf1rb + MO2-igf1rb ZDB-PUB-060531-4
- susd4 (sushi domain containing 4): (delayed) TU + MO1-susd4 ZDB-PUB-100330-41
- smg6 (SMG6 nonsense mediated mRNA decay factor): (process quality) TU + MO1-smg6 ZDB-PUB-090511-1
- lepa (leptin a): (disrupted) WT + MO2-lepa ZDB-PUB-120802-10
- ap4s1 (adaptor related protein complex 4 subunit sigma 1): (disrupted) AB + MO2-ap4s1 ZDB-PUB-200403-194
- upf2 (UPF2 regulator of nonsense mediated mRNA decay): (process quality) TU + MO1-upf2 ZDB-PUB-090511-1
- gab1 (GRB2 associated binding protein 1): (process quality) WT + MO1-gab1 ZDB-PUB-180207-22
- gdpd5b (glycerophosphodiester phosphodiesterase domain containing 5b): (disrupted) WT + MO1-gdpd5b ZDB-PUB-171206-2
- mab21l2 (mab-21-like 2): (process quality) mab21l2<u517/u517>; nns1Tg ZDB-PUB-201002-59
- smg5 (SMG5 nonsense mediated mRNA decay factor): (process quality) TU + MO1-smg5 ZDB-PUB-090511-1
- spop (speckle type BTB/POZ protein): (disrupted) WT + MO2-spop ZDB-PUB-150917-5; (disrupted) WT + MO1-spop ZDB-PUB-150917-5
- pomk (protein O-mannose kinase): (disrupted) AB + MO1-pomk ZDB-PUB-140614-5
- pax6b (paired box 6b): (disrupted) WT + MO2-pax6b ZDB-PUB-080306-6; (disrupted) WT + MO3-pax6b ZDB-PUB-080306-6; (disrupted) pax6b<sa86/sa86> ZDB-PUB-100504-26; 1 more
- olfm1a (olfactomedin 1a): (delayed) WT + MO1-olfm1a ZDB-PUB-080801-19; (disrupted) WT + MO1-olfm1a ZDB-PUB-080801-19
- igf1ra (insulin like growth factor 1a receptor): (disrupted) WT + MO1-igf1ra + MO2-igf1ra ZDB-PUB-060531-4
- dysf (dysferlin, limb girdle muscular dystrophy 2B (autosomal recessive)): (disrupted) AB + MO1-dysf ZDB-PUB-110907-39; (disrupted) AB + MO2-dysf ZDB-PUB-110907-39; (disrupted) AB + MO3-dysf ZDB-PUB-110907-39
- dicer1 (dicer 1, ribonuclease III): (delayed) dicer1<hu894/hu894> ZDB-PUB-150701-4
- plcd1a (phospholipase C, delta 1a): (delayed) plcd1a<zju109Tg> ZDB-PUB-170906-6
- atg5 (ATG5 autophagy related 5 homolog (S. cerevisiae)): (disrupted) TU + MO1-atg5 ZDB-PUB-111122-13; (disrupted) TU + MO2-atg5 ZDB-PUB-111122-13
- cdh11 (cadherin 11, type 2, OB-cadherin (osteoblast)): (disrupted) WT + MO2-cdh11 ZDB-PUB-090716-3
- pnpla6 (patatin-like phospholipase domain containing 6): (disrupted) TU + MO1-pnpla6 ZDB-PUB-121004-11
- pcsk7 (proprotein convertase subtilisin/kexin type 7): (disrupted) AB + MO2-pcsk7 ZDB-PUB-131202-1; (disrupted) AB + MO1-pcsk7 ZDB-PUB-131202-1; (disrupted) AB + MO1-pcsk7 + MO2-pcsk7 ZDB-PUB-131202-1; 1 more
- poc5 (POC5 centriolar protein homolog (Chlamydomonas)): (disrupted) TL + MO3-poc5 ZDB-PUB-171223-8
- upf1 (UPF1 RNA helicase and ATPase): (process quality) TU + MO1-upf1 + MO4-tp53 ZDB-PUB-090511-1; (process quality) TU + MO2-upf1 ZDB-PUB-090511-1; (process quality) TU + MO1-upf1 ZDB-PUB-090511-1
- ube3d (ubiquitin protein ligase E3D): (delayed) TU + MO1-ube3d ZDB-PUB-200403-152
- lepr (leptin receptor): (disrupted) WT + MO1-lepr ZDB-PUB-120802-10

Further genes annotated to more specific terms (261):
atp6ap2, ankrd33aa, wnt11f2, dnmt1, atat1, insm1a, lum, reep6, sema6ca, cryabb, cdh4, ocrl, pax2a, eftud2, prps1a, pde6d, poc1b, psmd6, dmbx1a, apc, glis2b, lrp2a, hist2h3ca1, ambp, tpp1,
cep290, fgfrl1a, tfap2a, plxna1a, ctnnb2, cryaa, lmo2, lgsn, wnt5b, gja8b, suv39h1a, fgf8a, otx2b, prpf31, agrn, tcf7l1a, pals1a, irx1a, bbs1, ntn1a, plk1, plaat1, dct, mdka, fn1a,
hdac1, dharma, marcksa, dnmt3bb.1, hspa8, crb2a, pde6c, sufu, bcor, pard3ab, six6a, bbs9, stra6l, ptk2ab, dhx32b, unc45b, dry, lamb1a, znf408, yap1, epha2b, rab18b, birc5b, dre-mir-19b, emx2,
chm, foxd1, irx2a, bicdl1, znf703, wdr17, smad5, tbl3, kif3b, mctp2b, csf1ra, adamts10, obscnb, ca14, plod3, dkk3b, axin1, rbm24a, fto, nup107, chd7, dctn1a, sema4aa, ssrp1a, pitx2,
ryk, pitx3, cdh6, prickle2b, abhd12, atoh7, bcl6aa, kif7, rnf2, adcyap1a, lama1, gart, id2a, kars1, ankrd33ab, sox21b, hmx1, med14, sema6a, slc16a2, tdgf1, vps45, cyfip2, crk, wars1,
draxina, ahi1, nr2e3, ahctf1, ift70, mmp14a, ipo13b, atxn7, cenpw, occ, paf1, pdzd7a, exoc5, mipa, prkci, meis1b, tln1, popdc1, atoh8, rerea, atp6v1f, smarca5, hes4, dync1h1, inpp5e,
irx7, cdk5, gdf6a, fzd8a, sec13, smo, rarga, mipb, doy, traf4a, vsx2, cdk5r1b, tbcd, foxe3, rax, serpine3, sacs, fzr1a, gnl3, cdh2, banp, smarca4a, mib1, hsf4, dnase1l1l,
rx1, epb41l5, cldn3c, slbp, gnl2, foxc1a, ncapg, tatdn1, rpgrb, celf1, wdr43, shha, foxl1, egr1, dnajb1a, cplx4a, dusp26, adamts16, alcama, atp6v1e1b, ndr2, ptch1, plxna2, rbp4l, cryaba,
itga5, ift54, p4htmb, mab21l1, armc9, atp6v0ca, znf503, adcyap1b, zic1, dmbx1b, toporsa, nek2, mych, atp6ap1b, dio3b, alox12, crim1, fut8a, tuba1a, cactin, arl6ip1, atp6v0e1, cdk5r2a, fkrp, rab11fip4a,
prpf3, foxg1a, chaf1b, llgl1, gpatch3, cdipt, atp6v0d1, iqce, vwc2l, rpgrip1, efnb2a, eys, dnmt3bb.2, ranbp9, mcrs1, nphp4, alx1, inpp5ka, atp6v1h, cerkl, sf3b4, vhl, thrb, dag1, ptpra,
ran, six7, slc12a5b, wdr36, vars1, paics, crkl, rp2, foxd3, tcf4, il7r
